# mesothoracic tergum primordium

Organism: Drosophila melanogaster
Source: FlyBase phenotype annotations (phenotypic class, or the anatomical structure affected)

Region of the dorsal mesothoracic disc that will develop into the mesothoracic tergum.

Genes whose perturbation gives this phenotype (1):
- Axn (Axin): Axn<V72R.KI> (larval stage, somatic clone) PMID:26974125

Identifier: FBbt:00006032
Synonyms: presumptive notum
Parent terms: is a primordium; is a cuboidal/columnar epithelium; part of wing disc
